histone H2A deubiquitinase activity
Sus scrofa, Gene Ontology annotations

A histone deubiquitinase that cleaves ubiquitin from a histone H2A protein to which it is conjugated.

Identifier: GO:0140950
Parent terms: is a histone deubiquitinase activity
Aspect: molecular function
Evidence codes: IEA electronic annotation

Genes annotated directly: enables, IEA (4):
- MYSM1 (Myb like, SWIRM and MPN domains 1)
- USP16 (ubiquitin specific peptidase 16)
- USP22 (ubiquitin specific peptidase 22)
- USP51 (ubiquitin specific peptidase 51)
